Rosette
Homo sapiens, Enrichr library Jensen TISSUES

Set type: genes or proteins expressed in a tissue or cell type
Resource: http://tissues.jensenlab.org/

Genes (44):
- AKTIP (AKT interacting protein)
- ALB (albumin)
- B2M (beta-2-microglobulin)
- B3GAT1 (beta-1,3-glucuronyltransferase 1)
- C3 (complement C3)
- C4B (complement C4B (Chido/Rodgers blood group))
- CD2 (CD2 molecule)
- CD4 (CD4 molecule)
- CD40LG (CD40 ligand)
- CD5 (CD5 molecule)
- CD58 (CD58 molecule)
- CD79A (CD79a molecule)
- CD8A (CD8 subunit alpha)
- CD8B (CD8 subunit beta)
- CD99 (CD99 molecule (Xg blood group))
- CHGA (chromogranin A)
- CHL1 (cell adhesion molecule L1 like)
- CR1 (complement C3b/C4b receptor 1 (Knops blood group))
- CREB3L1 (cAMP responsive element binding protein 3 like 1)
- CREB3L2 (cAMP responsive element binding protein 3 like 2)
- ENO2 (enolase 2)
- EWSR1 (EWS RNA binding protein 1)
- FANCB (FA complementation group B)
- FCGR1A (Fc gamma receptor Ia)
- FCGR3B (Fc gamma receptor IIIb)
- FSD2 (fibronectin type III and SPRY domain containing 2)
- GFAP (glial fibrillary acidic protein)
- HSA-MIR-520G-3P
- HSPE1 (heat shock protein family E (Hsp10) member 1)
- IL2 (interleukin 2)
- KCNH1 (potassium voltage-gated channel subfamily H member 1)
- LIN28A (lin-28 RNA binding posttranscriptional regulator A)
- NCAM1 (neural cell adhesion molecule 1)
- NES (nestin)
- OAT (ornithine aminotransferase)
- OLFM2 (olfactomedin 2)
- PAX6 (paired box 6)
- PCDHGC4 (protocadherin gamma subfamily C, 4)
- RHO (rhodopsin)
- SIGLEC12 (sialic acid binding Ig like lectin 12)
- SOX1 (SRY-box transcription factor 1)
- SYP (synaptophysin)
- TMPO (thymopoietin)
- ZMAT5 (zinc finger matrin-type 5)
